Organism: Candidozyma auris
Source: Gene Ontology annotations
Aspect: molecular function
Evidence codes: IEA electronic annotation

Genes annotated directly (2):
- B9J08_002946: enables, IEA
- B9J08_005370: enables, IEA

GO term: ATP-dependent H2AZ histone chaperone activity
A histone chaperone that mediates the exchange of histone H2A-H2B dimer and histone H2AZ-H2B dimers in a nucleosome, driven by ATP hydrolysis. Some chaperones insert H2AZ-H2B dimers and remove H2A-H2B, while others do the opposite.
Identifier: GO:0140849
Synonyms: ATP-dependent H2A.Z histone chaperone activity
Parent terms: is a ATP-dependent histone chaperone activity
